Signature: Breast_Dressman06_22genes
Species: Homo sapiens
Database: GeneSigDB
Description: Table 2. Genes that characterize the phenotype of inflammatory breast cancer NOTE: Genes are listed in order of their data-based posterior probabilities of inclusion in the regression models. The image in Fig. 1 is based on the metagene (first principal component or singular factor) of mean-corrected expression of the genes listed in the table.
Tissue: Breast
Study organism: Human
Platform: affy_U133Plus2
Source paper: PMID 16467094, Table21

Genes (17):
RNF24, GCHFR, PITPNC1, ZNF496, NCOR1, CHST5, CHST12, SULT1E1, TAF6, TFCP2L1, CKB, AQP3, RAB3D, PEX14, AKR1B10, CLGN, CALML4
